Organism: Homo sapiens
Source: miEAA, miRPathDB GO Biological process mature

microRNAs (2):
hsa-miR-495-3p hsa-miR-206

microRNA set: negative regulation of lymphocyte migration
